LINC02466
Homo sapiens, Enrichr library lncHUB lncRNA Co-Expression

Set type: genes whose expression correlates most with the named gene across public RNA-seq samples
Resource: https://amp.pharm.mssm.edu/lnchub/

Genes (100):
- ADAD2 (adenosine deaminase domain containing 2)
- ADAM17 (ADAM metallopeptidase domain 17)
- ADAMTS20 (ADAM metallopeptidase with thrombospondin type 1 motif 20)
- ALG1L1P (ALG1 like 1, pseudogene)
- BOLL (boule RNA binding protein)
- BRIX1 (biogenesis of ribosomes BRX1)
- C12orf56 (chromosome 12 open reading frame 56)
- CAPNS2 (calpain small subunit 2)
- CARD17P (caspase recruitment domain family member 17, pseudogene)
- CBY2 (chibby family member 2)
- CCNA2 (cyclin A2)
- CENPE (centromere protein E)
- CERS3 (ceramide synthase 3)
- CLCA2 (chloride channel accessory 2)
- CLMB (calcimembrin)
- CNGB3 (cyclic nucleotide gated channel subunit beta 3)
- COL7A1 (collagen type VII alpha 1 chain)
- CSAG2 (CSAG family member 2)
- CSAG3 (CSAG family member 3)
- DDIAS (DNA damage induced apoptosis suppressor)
- DEPDC1 (DEP domain containing 1)
- DIPK2A (divergent protein kinase domain 2A)
- DSC3 (desmocollin 3)
- F11R (F11 receptor)
- FAT2 (FAT atypical cadherin 2)
- FRRS1 (ferric chelate reductase 1)
- FZD6 (frizzled class receptor 6)
- GJB2 (gap junction protein beta 2)
- GJB5 (gap junction protein beta 5)
- GJB6 (gap junction protein beta 6)
- GJB7 (gap junction protein beta 7)
- GNA15 (G protein subunit alpha 15)
- GPR87 (G protein-coupled receptor 87)
- GRHL1 (grainyhead like transcription factor 1)
- GRHL3 (grainyhead like transcription factor 3)
- H2BW2 (H2B.W histone 2)
- HAS3 (hyaluronan synthase 3)
- HSPB1 (heat shock protein family B (small) member 1)
- IGSF9 (immunoglobulin superfamily member 9)
- IQCM (IQ motif containing M)
- IRF6 (interferon regulatory factor 6)
- KIF14 (kinesin family member 14)
- KRT5 (keratin 5)
- LAD1 (ladinin 1)
- LRRC69 (leucine rich repeat containing 69)
- LYLDT1 (lysosomal-lipid droplet tether 1)
- MAGEA11 (MAGE family member A11)
- MAGEA3 (MAGE family member A3)
- MAGEA6 (MAGE family member A6)
- MAGEA9 (MAGE family member A9)
- MAGEA9B (MAGE family member A9B)
- MAPK6 (mitogen-activated protein kinase 6)
- MEMO1 (mediator of cell motility 1)
- METAP1 (methionyl aminopeptidase 1)
- MICALL1 (MICAL like 1)
- NAA50 (N-alpha-acetyltransferase 50, NatE catalytic subunit)
- NECTIN1 (nectin cell adhesion molecule 1)
- NECTIN4 (nectin cell adhesion molecule 4)
- NOL10 (nucleolar protein 10)
- NT5C1B (5'-nucleotidase, cytosolic IB)
- NTF4 (neurotrophin 4)
- OR52L1 (olfactory receptor family 52 subfamily L member 1)
- OR56A5 (olfactory receptor family 56 subfamily A member 5)
- OR56B4 (olfactory receptor family 56 subfamily B member 4)
- PARD6G (par-6 family cell polarity regulator gamma)
- PEDS1 (plasmanylethanolamine desaturase 1)
- PERP (p53 apoptosis effector related to PMP22)
- PEX13 (peroxisomal biogenesis factor 13)
- PGM2 (phosphoglucomutase 2)
- PKP1 (plakophilin 1)
- PLEKHG5 (pleckstrin homology and RhoGEF domain containing G5)
- PLK4 (polo like kinase 4)
- POLQ (DNA polymerase theta)
- POU6F2 (POU class 6 homeobox 2)
- PYDC2 (pyrin domain containing 2)
- REEP4 (receptor accessory protein 4)
- S100A2 (S100 calcium binding protein A2)
- SACK1A (scaffolding CK1 anchoring protein A)
- SACK1B (scaffolding CK1 anchoring protein B)
- SDC1 (syndecan 1)
- SENP5 (SUMO specific peptidase 5)
- SKP2 (S-phase kinase associated protein 2)
- SLC2A1 (solute carrier family 2 member 1)
- SLC38A2 (solute carrier family 38 member 2)
- SLC44A5 (solute carrier family 44 member 5)
- SLCO6A1 (solute carrier organic anion transporter family member 6A1)
- SP140L (SP140 like nuclear body protein)
- TDG (thymine DNA glycosylase)
- TMEM154 (transmembrane protein 154)
- TMTC3 (transmembrane O-mannosyltransferase targeting cadherins 3)
- TP53AIP1 (tumor protein p53 regulated apoptosis inducing protein 1)
- TP63 (tumor protein p63)
- TRIM29 (tripartite motif containing 29)
- UBA6 (ubiquitin like modifier activating enzyme 6)
- USP31 (ubiquitin specific peptidase 31)
- WDR53 (WD repeat domain 53)
- WNT7B (Wnt family member 7B)
- XCL1 (X-C motif chemokine ligand 1)
- ZNF440 (zinc finger protein 440)
- ZNF750 (zinc finger protein 750)
